microRNA set: Cysts
Species: Homo sapiens
Database: miEAA, miRWalk Diseases mature

microRNAs (2):
hsa-miR-196b-5p, hsa-miR-29c-3p
